PRKCD
Homo sapiens, Harmonizome dataset PhosphoSitePlus Substrates of Kinases

protein kinase C, delta. Protein kinase C (PKC) is a family of serine- and threonine-specific protein kinases that can be activated by calcium and the second messenger diacylglycerol. PKC family members phosphorylate a wide variety of protein targets and are known to be involved in diverse cellular signaling pathways. PKC family members also serve as major receptors for phorbol esters, a class of tumor promoters. Each member of the PKC family has a specific expression profile and is believed to play distinct roles in cells. The protein encoded by this gene is one of the PKC family members. Studies both in human and mice demonstrate that this kinase is involved in B cell signaling and in the regulation of growth, apoptosis, and differentiation of a variety of cell types. Alternatively spliced transcript variants encoding the same protein have been observed. [provided by RefSeq, Jul 2008] (NCBI Entrez Gene Database, 5580)

Link: http://www.ncbi.nlm.nih.gov/gene/5580
Set type: kinase
Association: substrate-kinase associations from low-throughput or high-throughput phosphoproteomics data
Measurement: association by data aggregation

Genes (79):
ADAM17 ADD1 AICDA BAG3 BEST1 BLVRA C5AR1 CARD9 CAT CHAT CHN2 CTNNB1 CXCR4 CYBA DAB2 DAP3 DNM1L ELAVL1 ENOX2 EP300 FLI1 G6PD GAPDH GSK3A GSK3B
H2BC15 H3C1 HDAC5 HNRNPK HSPB1 HVCN1 IL6ST IRS1 ITGB2 KRT8 LCP1 LIMK2 MAPK8 MET MUC1 MYBPC3 NCF1 NCF4 NFE2L2 NLRC4 NR2F6 PA2G4 PEBP1 PIP5K1B PLD2
PLSCR3 PPP1R14A PPP1R14B PRKCD PRKD1 PTPN22 PTPRA PXN RASGRP3 RPS3 RPS6 RPS6KB2 RUNX2 SHC1 SLC29A1 SMPD1 SRC STAT1 STAT3 TBL1XR1 TNNI3 TP53 TP73 TRIM28 TRPC6
TRPV4 VRK1 YWHAB YWHAZ
